Disease: xeroderma pigmentosum group A
Species: Danio rerio
Database: Alliance of Genome Resources disease annotations
Description: A xeroderma pigmentosum characterized by involvement of the central and peripheral nervous systems in addition to cutaneous lesions that has material basis in caused by homozygous or compound heterozygous mutation in the XPA gene on chromosome 9q22.
Identifier: DOID:0110843
Synonyms: xeroderma pigmentosum 1; xeroderma pigmentosum complementation group A; xeroderma pigmentosum I; XP1; XPA; XPA-RELATED CONDITION
Parent terms: is a xeroderma pigmentosum
Evidence codes: IEA electronic annotation

Associated genes (2):
- ercc4 (ERCC excision repair 4, endonuclease catalytic subunit): implicated via orthology, IEA based on xpf-1 (Cel)
- xpa (xeroderma pigmentosum, complementation group A): implicated via orthology, IEA based on RAD14 (Sce), XPA (Hsa), Xpa (Mmu)
